# oxoglutarate dehydrogenase complex

Organism: Dictyostelium discoideum
Source: Gene Ontology annotations
Aspect: cellular component
Evidence codes: IBA biological aspect of ancestor; IEA electronic annotation; ISS sequence or structural similarity

A multi-enzyme complex that catalyzes the oxidative decarboxylation of alpha-ketoglutarate (also known as 2-oxoglutarate) to form succinyl-CoA. The complex comprises multiple copies of three enzymes referred to as E1, E2 and E3: oxoglutarate dehydrogenase (lipoamide) (E1), dihydrolipoamide S-succinyltransferase (E2) and dihydrolipoamide dehydrogenase (E3). Additional proteins may also be present.

Genes annotated directly (3):
- odhB (2-oxoglutarate dehydrogenase E2 component): part of, IEA
- ogdh (2-oxoglutarate dehydrogenase, E1 subunit): part of, ISS; IBA
- lpd (dihydrolipoamide dehydrogenase): part of, IBA

Identifier: GO:0045252
Synonyms: alpha-ketoglutarate dehydrogenase complex; dihydrolipoamide S-succinyltransferase complex; KGDHC
Parent terms: is a tricarboxylic acid cycle heteromeric enzyme complex; is a alpha-ketoacid dehydrogenase complex; is a transferase complex
